# iron ion binding

Organism: Escherichia coli K-12
Source: Gene Ontology annotations
Aspect: molecular function
Evidence codes: IBA biological aspect of ancestor; IDA direct assay; IEA electronic annotation; IMP mutant phenotype; IPI physical interaction

Binding to an iron (Fe) ion.

Genes annotated directly (22):
- erpA (iron-sulfur cluster insertion protein ErpA): enables, IBA; IEA
- yrdD (putative DNA topoisomerase): enables, IDA PMID:24469504
- tldD (metalloprotease subunit TldD): enables, IDA PMID:28943336
- lpxC (UDP-3-O-acyl-N-acetylglucosamine deacetylase): enables, IDA PMID:20709752
- hybG (hydrogenase maturation factor HybG): enables, IDA PMID:23851071; IBA
- hypD (Fe-(CN)2CO cofactor assembly scaffold protein HypD): enables, IDA PMID:23597401; IBA
- sodB (superoxide dismutase (Fe)): enables, IDA PMID:9125513
- katE (catalase HPII): enables, IDA PMID:7663946
- nrdB (ribonucleoside-diphosphate reductase 1 subunit beta): enables, IDA PMID:18314964
- norV (anaerobic nitric oxide reductase flavorubredoxin): enables, IDA PMID:9660187; IEA
- iscX (accessory): enables, IDA PMID:16698547
- fhuA (ferrichrome outer membrane transporter/phage receptor): enables, IPI with iron atom PMID:12944258
- msrB (methionine sulfoxide reductase B): enables, IDA PMID:16251365
- glaH (glutarate dioxygenase GlaH): enables, IDA PMID:11910018; IEA
- ytfE: enables, IDA PMID:16553864; IBA
- hypC (hydrogenase maturation factor HypC): enables, IDA PMID:23851071; IBA
- yecA (putative Fe-binding protein YecA): enables, IDA PMID:32241912
- tsaD (N(6)-L-threonylcarbamoyladenine synthase, TsaD subunit): enables, IDA PMID:25578970; IEA
- acnA (aconitate hydratase 1): enables, IMP PMID:12486059
- xdhD (fused putative xanthine/hypoxanthine oxidase: molybdopterin-binding subunit and Fe-S binding subunit): enables, IDA PMID:22094925; IEA
- ygfK (putative oxidoreductase, Fe-S subunit): enables, IDA PMID:22094925
- bfr (bacterioferritin): enables, IDA PMID:8477705; IBA; IEA

Genes annotated directly: enables, IEA (35):
bioB, cyaY, feoC, fes, fixX, hcaE, hyaC, iscA, iscR, iscU, ispG, lapB, luxS, map, mhpB, napA, nfuA, nrfA, nsrR, nuoB, nuoI, paoC, rlmC, rlmD, thiH,
torC, torY, xdhA, ybiX, ydbK, ydiT, yeaW, ygcO, yggX, ygiQ

Complexes and other annotated entities (1):
- sufBCD complex: enables, IPI PMID:20857974

Further genes annotated to more specific terms (21):
- garD (galactarate dehydratase)
- ftnA (ferritin iron storage protein)
- ftnB (putative ferritin-like protein)
- codA (cytosine/isoguanine deaminase)
- uxaA (D-altronate dehydratase)
- ygiD (4,5-DOPA dioxygenase extradiol)
- tauD (taurine dioxygenase)
- adhE (fused acetaldehyde-CoA dehydrogenase and Fe-dependent alcohol dehydrogenasealdehyde/alcohol dehydrogenase AdhE)
- tdh (threonine dehydrogenase)
- fdhE (formate dehydrogenase formation protein)
- rpe (ribulose-phosphate 3-epimerase)
- roxA (50S ribosomal protein L16-arginine 3-hydroxylase)
- uxuA (D-mannonate dehydratase)
- fucO (L-1,2-propanediol oxidoreductase)
- def (peptide deformylase)
- alkB (DNA oxidative demethylase)
- adeD (adenine deaminase)
- norR (DNA-binding transcriptional dual regulator NorR)
- dps (DNA protection during starvation protein)
- galT (galactose-1-phosphate uridylyltransferase)
- cpdA (cAMP phosphodiesterase)

Identifier: GO:0005506
Synonyms: iron binding
Parent terms: is a transition metal ion binding
Child terms with annotated genes: ferrous iron binding (26); ferric iron binding (6)
